TRIM25 (tripartite motif containing 25)
Homo sapiens, TFLink, small- and large-scale evidence

Targets (1725):
IL17D, MICAL2, LRRC75B, COL24A1, SPSB4, DNAJA2, PHF20, RNF213, DENND3, SLC34A2, SHOX, CDK14, ZNF385D, NAA20, NGDN, SGMS1, RPS21, GLT1D1, ECT2L, AFF4, NPFFR2, PIGL, RPL6, CPLX1, ZNF385A,
PDGFRA, CPSF1, TRBJ2-5, DECR1, TPSG1, INPPL1, ZNF800, SACK1H, CFAP44, PFN4, VAC14, NUMA1, LPIN1, PRR16, ZNF654, PRDM15, AFF3, XXYLT1, ATOH8, CD82, CTSF, HECTD1, POU6F1, DDX25, SECISBP2,
METTL17, CACNA1D, JSRP1, VAMP5, CPD, RAB23, GLB1L3, ASRGL1, CCSER2, CFAP46, SEMA3C, NDUFA5, ADAMTS10, IL23A, BRWD1, PGPEP1L, TMEFF2, ADAMTS14, MATN2, CHRNA7, RAB9A, BTBD19, BTN3A3, INSL3, OPRK1,
ZSCAN18, AKNAD1, SOFU1, PIP5KL1, FADS1, OLFM1, ANKRD20A4P, DNAJC10, CELF2, VIPR2, TTLL12, ASXL1, TMEM165, PEPD, CASZ1, FGFR4, THBS4, SLC25A28, DNAJC24, VPS45, MEIS3, EGFL6, SV2B, GRIN2C, BATF2,
NUCB2, ACSF3, TXNRD2, CHAF1B, SLC35E2B, HOXD8, C1orf94, GDI1, PJVK, PNPLA7, SRRM3, GTF2E2, PRIMPOL, ZSWIM8, ZDHHC18, UTP6, ANKRD30A, PPFIA4, CDC42EP4, BDNF, PPL, CD302, MARCHF2, KRTAP12-1, CAPZA2,
HDAC5, SENP6, USP38, GORASP1, RIGI, RGN, OSBPL10, SH2B3, REN, KRTAP10-12, POT1, CCSER1, WNK2, RNF166, CHKA, FAM89A, PDCD6, DACT2, CRYBG3, EPHB4, CD8A, PIK3R5, UBR3, AUH, GNA11,
TRIB3, PNMA3, SRC, EXOC7, SUGP2, FKBPL, PDE11A, NENF, GRAMD2A, ACTG1, SNRNP25, CTDSP1, SLC25A12, BCAN, TTBK1, SEMA4D, ZNF609, TIPE3, DENND2B, EEF2KMT, MRC2, OLA1, TMCO1, SLC17A3, RPS18,
NYAP1, KDM2A, TRBJ2-7, TTYH1, CLPS, ZNF319, CHRAC1, RASAL3, KIF5A, DTWD2, TMEM87B, AP1S2, PRKG2, ZPBP, PRICKLE1, BRINP3, NEDD9, BOD1, PDSS1, GRB10, ALG9, GPR108, SERPING1, CATSPERD, CLPTM1L,
FRMD4A, SLC4A7, CDO1, DYNLT3, NISCH, MATCAP1, RASGEF1C, TMEM128, ITPRIP, TBK1, FAM222B, SLC13A3, TCP11, HORMAD2, EXOC3L4, PODNL1, LRRC8C, GGT7, SDF4, ATF7IP2, TSLP, ANKRD36B, SIRT3, SDC1, CTDSPL2,
TNS2, LSP1, CD3G, HIF3A, HNRNPUL1, TOMM40, COBLL1, DESI2, PSMD13, RAC1, PAN2, PHLDB1, DARS2, MCTP2, KHSRP, TTC6, RBP4, DDX51, PPP1R9A, TM2D1, WSCD1, POPDC3, JMJD4, TMEM129, RIMS1,
UTP20, VAX2, ST6GALNAC2, ZFP36L2, NPC1, PPP1R3E, RIPOR2, ATN1, GMDS, SH3TC1, EXD3, IMPACT, NECTIN2, CCDC34, ZSCAN23, KIAA1755, ZMYND11, ADAM32, SRCIN1, TAF7L, PER2, CPN1, SLC25A52, ADAMTS19, HAUS1,
TNRC18, EML3, TMEM123, ACP7, WRN, TRAF3, ATP9B, RIPK1, MFSD2B, CRYZL1, SMAD1, PPP1R37, ZNF517, S1PR3, ERO1A, CFL1, MBOAT7, KCNB2, SMIM10L2A, RBMS1, PIGQ, CCR6, AKAP17A, NRSN1, GGPS1,
ZNHIT6, SMIM10L2B, MAP3K8, SHISA2, PPM1H, CCDC68, SLC9A4, KMT5A, NPY1R, PFKL, CELF6, MCAT, RAN, RAVER2, TPST2, SNTG1, ARHGAP45, COPS7B, ZNF786, RBIS, RDX, TIPIN, PRR22, ELOVL2, QSOX2,
GCNT2, ANO10, HEXB, AGAP4, DPEP3, RFX6, CTNNB1, ARAP1, SYT12, CTNND2, ZNF236, TSSK3, DUSP15, CUL9, WSCD2, EDC4, FOXN3, TCF7L1, WIZ, ARPP19, NAV2, CKAP5, MAPK1, GAB4, RIMS4,
POLR3K, SORBS3, EIF2D, ERN2, CASTOR2, TRAPPC14, IRAK3, SVIL, CMTM3, PHF19, GALNTL6, DCLK2, SPATA2, RGPD8, FGD2, PEX5L, PTPN18, AFAP1L1, TMEM42, BPHL, LAYN, PYCR1, ACIN1, SLC6A7, ZNF560,
NEO1, ZNF148, TMEM141, ITM2B, SPEG, DMRTB1, DAPL1, OCSTAMP, NOP53, ARID4B, IRX6, FRMD3, DNM1L, ACAA1, SLC38A4, DGKZ, PIGBOS1, KCNK6, MATK, TTC21B, IFT172, PAXIP1, GALR1, RPS6KA6, RELA,
GSE1, RTL5, PLAAT5, IQSEC3, OAS3, C1QBP, ZC3H18, ATP11B, NOTCH4, ILDR2, ATP13A1, PALM3, STIP1, POU2AF1, SMIM43, PRR14, SP9, BNIP2, TEX264, MAF1, ADAMTS9, NOC4L, RECQL5, CHD4, CYB5R3,
ZFP42, TUNAR, GAS2, GCLC, NAPG, CDH20, MCF2, TMIGD3, HELZ2, LMO2, CDC42BPG, MATN3, DDX60L, KIF5C, TIMM29, ZNF711, MEX3B, MPRIP, SOX13, TAF2, CDK8, C3orf70, CGGBP1, ISCA1, ZFX,
MCC, FAM13A, ADGRL3, BAIAP3, CLN6, GALNT14, FAM171A1, KANSL1, ZNF618, BBX, SGMS2, RIC3, ACP1, PIWIL2, KCNA4, LHX2, ANKRD20A3P, PLPPR5, PTH1R, PIGB, PHACTR3, SERPINB9, ULK1, KANSL3, OLFML3,
CDCA4, AGRN, PNRC1, TRIM4, FGFRL1, IFT80, MYEF2, PPP1R11, LOC102724159, KLHDC2, SLC7A4, CTNND1, C1RL, COLEC11, AGMO, CDKN1B, BHLHE41, SRGAP3, ARHGAP6, EPB41L3, HOXB7, SIPA1L1, HDLBP, FH, DOCK2,
POR, RAB6D, GADD45GIP1, SULT1A1, RHOBTB2, LRRC75A, CYP27A1, GAD2, GSK3A, CA10, MAST3, AMOTL1, MARK2, LHFPL3, CNTNAP2, ADAM19, LAMA3, TXNL4A, LRRC4B, ASB13, IFFO2, INTS12, ASIC2, SHARPIN, RBM20,
CCDC154, AASDH, ZSCAN31, AKT3, SELENOS, METAP1D, MLH1, MYO15B, SLC46A1, SLC44A3, NAP1L4, ARL4A, MTO1, TMEM64, NRDE2, PAQR4, TNFRSF25, CHCHD5, TNK1, PCGF5, TRIML2, ATXN10, PRDM1, PKMYT1, DHRS11,
PTCD3, IQANK1, GJB3, NPY5R, HOXD10, THEM6, PPFIA1, IMMP1L, SMAD6, GNG2, PTPRN, GRIN3B, RNF20, ASPDH, SPATA16, TMEM225B, CAST, LRRC61, MRPS18B, PPME1, METTL9, NME4, GLI2, RHEB, GPX7,
SLC25A24, LRATD1, TRIM28, NFIL3, NBPF19, NSUN3, EPN2, TK2, PTCHD1, TMEM126B, PPP1R36, SDK2, BTN2A2, USP12, SCML2, PYGO1, TMEM178A, RMI2, SYNJ1, IGFBPL1, WNT1, MAGOHB, BCAS3, METTL18, BBS5,
DHFR2, PAH, MVB12B, POTEE, ZNF514, SH3YL1, PCSK7, WNT5A, ILDR1, FAM3B, NT5DC3, NDUFAB1, PLXNB1, LRRC37B, ZNF174, OST4, PROX1, ESR2, PIP4K2A, SLC25A37, HAND2, VASN, CIDEA, GREM2, PPP4R3A,
HNRNPA1, ARFGAP1, AFDN, MTA3, MTARC1, BRAF, PSMA6, RFX5, PDE4D, GUCY1B1, NXN, LONP1, LZTS2, ADAD1, SERPINE2, ITGB2, C3orf85, DAGLA, LRRC14, PXMP2, ZC3H12A, PRKCH, NFIC, FSIP2, RBBP7,
PPFIBP1, MRLN, FAM53B, L1CAM, MRGBP, ADAM18, PNLDC1, ANPEP, SLC4A2, INPP5D, COL4A2, TCL1A, IL13RA1, UCK2, ACOXL, PRRG4, TMC7, LGR4, NADSYN1, TCF20, TTPA, PUM2, PTK7, LRRC24, MAP7D1,
HEMK2, ARHGEF28, CENPBD1P, CHPF2, DOT1L, PLK5, DNMT1, KIAA1958, FZR1, KIF7, EPHA1, PNPLA3, COL5A3, POMZP3, LIMK2, CACNA1A, ALKBH8, PARP16, SLC39A12, INTS15, C2CD3, TESK1, USP2, SLMAP, YJEFN3,
STK36, PSKH2, PTPRS, NRG1, TRBV6-2, DDHD1, AHDC1, TNRC6A, SORBS1, SCARF2, DNMT3A, PPP6R2, EIF4G1, NOP56, BHMT, CA13, QTGAL, CFAP77, SIRT1, LTBP3, ORC6, DUSP6, RAD51B, MED28, ZNF518A,
POFUT4, EDA, HES2, ASZ1, FAM240C, BHMT2, TACC1, SVIP, VKORC1L1, ZNF598, NOX4, CPED1, E2F3, PODXL, CNEP1R1, MSI1, RPL13, CACNA2D4, MYO1D, GALNS, CHST5, MTUS2, DRC5, TALDO1, PPM1K,
XRCC4, ADCY2, CBLN2, CLSTN2, KCTD15, DOCK6, CFAP263, NFRKB, HDAC4, ANKRD62, SUSD5, B3GNT5, SMPD2, NTM, EPHB6, SINHCAF, H4C1, ATE1, LRRC3B, CCNJL, CFL2, PDLIM1, PLAAT1, RNF135, ZNF862,
TASOR, MSANTD3, SLCO2A1, PLEKHF2, ABHD5, INPP5F, ASIC1, TARS1, GEMIN8, EYA2, SLC8A3, FURIN, POTEH, UBE2I, LIG4, MPV17L, S1PR2, GNG4, MTG1, PFN2, TRBJ2-6, ECHDC2, AHCY, H2AC18, SNTG2,
SPATA18, TTC21A, ADGRG4, SLC4A10, FAM167A, OTOP3, CAPN12, CELSR2, NFATC3, LGR5, KLF10, NPW, SARNP, CCNB1IP1, UBE2T, CLASP2, ENOSF1, ORMDL2, TRIM59, TCN2, RBM17, CACNA2D1, CCN1, VPS26B, MARCHF10,
TXNDC15, ANKRD52, TOPAZ1, NOTCH2NLA, FBXO48, ARHGAP8, TDRD9, WDR37, NCAM1, PIWIL1, MANEAL, TLX1, SOX30, SFTPC, DIRAS1, COL18A1, PWWP2A, CCER2, RARA, FAM193B, TPRKB, ATG9B, GRB2, FNBP1L, ZBTB44,
ZPBP2, KDF1, AKR7L, ARPC5L, KIF6, POLR1A, RAB22A, POLR2D, ALDH2, LINS1, DPCD, ZNF385C, TSG101, TSPAN33, UNC5D, RYBP, HTR7, CACYBP, RPL5, CDR2, SMARCC2, ZNF710, CATSPER2, TCF7L2, CEP170,
TNFSF11, BEX3, HDAC2, MAP7D3, FMNL3, CEP250, FAM114A1, DENND1A, BPTF, CNTNAP3C, RND2, LTBP4, SELENOP, NDRG4, BANK1, GRK6, SYNJ2, KCNC2, RUMY1, ZNF451, TMEM91, ZNF84, IFTAP, SLC66A3, TNPO1,
SEMA4B, PIGH, HMGB2, TRBV6-8, ADAMTS18, DLG2, MSANTD2, COL1A1, GLT8D2, MGLL, ARHGAP10, MLXIPL, TXNDC11, MRPS22, CCDC88B, SON, PRRG3, YIPF2, FBLN7, GLIPR1L1, EVC2, RAB40AL, FOXC1, ISOC1, BCL3,
FGF13, SYT16, FAM174B, ATP5MJ, COL19A1, DOHH, BICRAL, TMPRSS4, MED16, TTBK2, PHC1, SCN3B, SAP130, GATA4, GHR, SLCO6A1, BAHCC1, DDX59, ACVR1C, PENK, PPP1CA, ECHS1, ZNF860, FGR, RAG2,
PIGZ, PLEKHH1, VAMP2, ARL8B, FBXL2, FRMD4B, ACKR3, ARFGEF2, CENPT, RIPOR3, NEK7, SHISA9, EXOSC3, CCDC144NL, PDS5B, MAG, SSBP1, SLC5A7, GPD2, ARID1B, VSNL1, LHX6, ANK2, ZDHHC22, THUMPD2,
PGAM5, TAFA5, PRDM8, PPP1R10, ZNF783, RNF182, GDF10, RBMXL2, HMGCLL1, CARD11, UBR5, TTC9C, SLC25A23, SLIT1, LITAF, CBX5, DYNC1LI1, ZNF682, MGAT4B, DTNB, ADPRH, ZNF2, MAP7D2, SLC47A1, TARBP1,
MARCHF4, ALG14, CFLAR, PHOX2A, CDKN2A, SEMA5B, CARMIL2, GLMP, ITGA7, TMEM171, MTFMT, ANKMY1, PTPRA, HAPLN4, NOXA1, SNX31, CAMSAP3, PGD, WDCP, CD33, LGR6, BTBD3, MAD2L1BP, OTOP1, TCIRG1,
AKAP8, IL12RB2, CD160, PREP, MUC20, ARAP2, POM121C, RESF1, ZFYVE21, FBH1, ZBED11, PLPP2, ADD2, ZNF792, CA8, RAB40B, SYNGR3, ROCK2, ANTXR2, PLBD2, DHX30, CD9, PWWP3A, IARS2, FASTKD3,
CHRNA4, ARSG, SAFB2, STAT5B, GFPT1, APTX, USB1, TMEM167B, HOXA3, TACC2, GJB6, PAM, USP48, MOAP1, TBXT, TET2, GMIP, ATP8A1, AAR2, SOWAHB, C1QTNF9, AIF1L, ATF6B, CFAP410, SLC19A1,
VAT1, OSBPL5, POU2F3, IKZF1, CDH7, RCAN2, PSKH1, CHST9, ZIC1, MAP3K7CL, RIOX2, ZNF821, KCP, FST, CDON, RAB35, SRSF3, ERCC2, LOX, KMT2C, TRIM40, SUMF1, CDIPT, SMURF1, TCEAL6,
SYT9, INPP4A, PPWD1, SOX1, CCDC32, ARMC6, POLR1D, WFDC8, PRR36, YBX2, SORL1, LANCL2, DONSON, PLEKHD1, DBX2, FARP2, KIF19, MTRR, ADAM23, PEX19, GBX1, CCNI, SLC2A3, LYNX1, HS3ST3A1,
CLDN11, DSCAM, MSL1, RNF25, DAG1, YPEL5, SCN1B, STUB1, MORC1, TGM2, ATP10A, IFT140, ZEB2, TMEM167A, PSMD3, RAB30, HSPA4L, MLYCD, SLC35F5, ZNF189, TMEM215, ALDH1A1, WDR88, SEZ6, LPP,
KLHL3, POFUT1, NOLC1, PLXND1, FBXW10B, SIPA1L3, SMARCD3, CACNA1B, TBC1D14, TIGD2, ANGPTL6, PKM, CYYR1, SLC4A4, SGCB, B4GALT1, ILKAP, HEBP2, MRPL24, APP, PIAS4, OSBP2, R3HCC1, SALL1, MXRA7,
COMT, PGAM4, NMRK2, SEC24C, OTUD3, STXBP5, LARP1, PHF2, MAP2, KRT7, ZNF581, ABCA13, KCNG1, SREK1IP1, GRAMD1A, YTHDF2, SLC7A2, ELOA, SGPP1, PLEKHA7, MCOLN2, CEBPG, RPGRIP1, RPS27L, FAIM,
SOCS7, MARVELD2, FAM237B, ANGPTL2, TRPC4AP, FGF22, IRGM, HMGB1, SRPRB, FIRRM, SERINC5, EPM2AIP1, GET4, POU2F2, KLHL42, NEMP1, CYP51A1, LFNG, AVEN, SNRPE, ASPN, SLC38A10, ANKRD36C, LMX1A, TBX15,
GGA2, CWC22, ACTR3C, TRMT9B, NUDT4B, NFATC2, VRTN, C2CD2, POLR1H, RASGEF1B, BHLHA15, SLC39A14, SLFN12L, RCSD1, ZNF48, CDH2, SARM1, SPINK2, SMARCA2, ESPN, LSM14A, WDR81, NIPA1, KLHL35, MRPL18,
OTULIN, NHERF2, FCN2, HMCN2, CARD8, GALNTL5, ESR1, METTL21A, YPEL4, LUZP1, OOEP, DHRS4L2, CENPL, KLHDC4, ZNF573, ESAM, RAMP2, SLC4A3, TMBIM6, DPEP1, CLASRP, C8orf58, ACAT1, ERAL1, SLC43A3,
FAM120C, PDLIM7, MDGA1, TCERG1, FAAP20, CDC42SE2, CENPK, CALCOCO1, EEPD1, KRT17, MYOD1, CTPS2, TNPO3, PRR23A, GPR137, RRP7A, GATB, EPB41L1, NMUR1, EFR3A, SRD5A3, USP22, ST3GAL4, PTPDC1, ADCY1,
RPL18A, XPO1, ABHD17A, TRMT10A, CADPS2, FBP1, SCPEP1, PRAG1, BMI1, SPART, SGK1, ITGB8, STIM1, S100A2, NELL1, RNF187, MRPL22, ITIH5, STK17B, COPZ1, LSM5, TMEM132A, TRIM6, RAB27A, ZNF227,
MANF, EXOSC2, TBL3, PKIA, UBE3C, CHERP, CAPN15, VAV1, CASP4, SLTM, WDR36, CLEC4C, TSTD3P, OAZ1, OPA3, DNAH10, XBP1, SLC16A7, RTP4, RHBDL2, CCDC178, IDI2, LNX2, RELL1, RNF214,
ACSBG2, TRIO, PLD2, ACTN2, PLPP4, PRIM2, KCNT1, SEPTIN1, THOC3, S100A11, NCAPD3, ARHGAP33, PKDCC, PSD, ZCCHC8, PCGF3, ATP6V1H, HGSNAT, GRK3, R3HDM2, OGA, SPTB, MACF1, LRFN4, MAST1,
EIF4G2, IFT56, RASSF6, ABCC1, RNF150, RFTN1, RSPO3, AHI1, DMXL2, STAP2, GPR83, PLCH2, SMURF2, DEXI, CSNK2A2, USP24, ICE1, MAPK11, SMPD4, NMU, BIN2, ZNF80, CCT7, GNAS, BCAP29,
SPEN, HCFC2, FOXR1, RUBCNL, ACSL6, SH3PXD2A, TOP2B, STPG4, CCDC181, LDB1, STX8, MAEL, PTCH2, SRGAP2, OLFML2B, PTAR1, UBE2N, SLC26A10P, FAM228B, PRDM12, PGK1, CTU2, FOLH1, CSRP1, MCOLN3,
MRPL50, CANX, F2R, PRIMA1, HS6ST1, ROM1, TOLLIP, SRGAP2B, CD8B, MMADHC, OAT, RNF121, UHRF2, IGSF3, PALM, UBE2H, GFUS, ZNF696, DOK1, LHCGR, CCDC170, YBX3, TRBV5-5, LRAT, NTN4,
SCNN1B, HOXD11, ADAP1, PRKCI, RASD1, TAP2, PPP1R7, UNC5CL, RCN1, JAK1, SAMD8, KIF4B, HMG20A, PRMT8, SPMAP2, HS3ST2, SEZ6L, BTG4, MAP3K20, NAB2, SAMD3, MTMR4, ANKK1, SCAP, CHFR,
RMND1, GABRB3, ATP1A2, LRRN1, AMPD3, LYSET, MZT2B, CETN3, SNAP47, SBNO2, FAM171A2, MAST4, PTPN11, TMEM209, CDC42EP1, RCAN1, ELOVL7, TUBGCP3, SEC22B, IKZF3, CASP3, CTTNBP2, CRLS1, ASIC3, BPIFB4,
SLAIN1, DNAH11, DDHD2, ENDOD1, TIRAP, GCSAML, LGI3, SLC16A5, AK5, DDI2, TGFB1, NSMAF, SNTB1, TCP11L1, CATSPERZ, MED13, EIF2B5, MED15, NRXN1, ARPP21, AHNAK, OAF, PNPLA2, RNF10, REEP1,
KALRN, DENND1B, NUP210L, PIGK, MRPS10, IGSF11, SLC35G1, CYRIA, ZNF835, TSEN34, ZNF112, DHX16, SUGCT, PAOX, RNF43, FKBP1B, GOLGA7B, TRIM13, AREG, FOXA3, TACC3, VSIG10L, PRDX4, ZNF541, CPSF3,
ANO7, B3GALT5, EDIL3, PHRF1, LRP5, LPIN2, MAPK8, ST3GAL6, SHROOM3, PROK2, IDI1, ADGRL4, PCNA, UBAP1L, EHBP1L1, PRRT1B, SLC29A2, KLK3, GAL3ST1, SUMF2, PLAC8, PITPNC1, KCNN1, RFTN2, FSCN1,
POLR2B, ALOX5, C5orf52, SOS1, EXT2, SBK1, FAM89B, IGF2BP2, PRADC1, TCP1, DRC11, PASK, VMP1, TSNARE1, AOPEP, RBPJ, LST1, ANKRD40CL, PARP8, OCC1, C1QTNF6, TNRC6B, RILPL1, DUSP2, DLG5,
PDE9A, SETD2, SFXN5, PTDSS2, POU3F3, TBC1D7, GMNC, ITGB1BP1, COTL1, SLC29A1, TEP1, ELAVL1, CCDC106, ZSCAN32, NKX6-1, SMPDL3B, SLC71A1, MARK4, PURG, B3GAT2, LY6K, ARMC5, NKX1-2, KCNK12, STARD13,
SMTN, CNTNAP3B, PPIL6, SORCS3, EP400, SIGLEC15, TRIM24, EP400P1, EI24, B3GALT6, SH3BP2, POLE, PGAP4, SETD5, SNRPF, PRKG1, FXN, IBA57, PRKRA, TRAPPC3, SATB1, AP3B2, PTRH2, RCBTB1, SHH,
NRXN2, DHX9, C5orf24, FOLR1, EPHA10, TAC1, TRIM6-TRIM34, DPP4, SOD1, TTLL9, DENND11, CWC27, SH3RF2, MORF4L1, MYO3A, TSC2, DMGDH, ARFGEF3, ZBTB24, CFAP100, BIK, GSKIP, MTLN, GATA3, FKBP1C,
NOCT, FAM153B, RPS19, ATL2, PKP3, CCDC149, EPB41L4A, GRIFIN, TRMT10C, CIBAR2, TRPM4, SLC68A1, NEMP2, ZNF580, MTCL3, TMEM200A, DBT, CEP72, ANO1, MEST, SRGAP1, FAM135B, MTTP, GATAD2A, JAZF1,
TM2D3, SLC22A17, CTCFL, AIMP1, L3MBTL4, DUT, S100A10, CSGALNACT1, PTPN20, EEF1A1, CSTPP1, PES1, MAPKAP1, AK4, CELF1, TMEM235, NUDT4, DNAAF6, ARHGEF25, MCF2L, HHIP, DAB2IP, CARNS1, VPS52, KCNJ8
